Organism: Arabidopsis thaliana
Source: Gene Ontology annotations
Aspect: biological process
Evidence codes: IMP mutant phenotype

Genes annotated directly (1):
- CDC45 (cell division cycle 45): acts upstream of or within, IMP PMID:14660803

GO term: premeiotic DNA replication
The replication of DNA that precedes meiotic cell division.
Identifier: GO:0006279
Synonyms: DNA replication involved in S phase involved in meiotic cell cycle; DNA replication involved in S-phase involved in meiotic cell cycle; meiotic cell cycle DNA replication; meiotic nuclear cell cycle DNA replication; nuclear cell cycle DNA replication involved in meiotic cell cycle
Parent terms: is a nuclear DNA replication; is a meiotic cell cycle process
